Organism: Schizosaccharomyces pombe
Source: PomBase single-locus phenotype annotations

Genes whose perturbation gives this phenotype (6):
- rec25 (meiotic recombination protein Rec25): rec25-235 (amino_acid_mutation, Not assayed or wild type, gel electrophoresis) PMID:28469148
- rec27 (meiotic recombination protein Rec27): rec27delta (deletion, Chromatin immunoprecipitation experiment) PMID:23395004; rec27-238 (amino_acid_mutation, Not assayed or wild type, gel electrophoresis) PMID:28469148; rec27-241 (amino_acid_mutation, Not assayed or wild type, gel electrophoresis) PMID:28469148
- rec11 (meiotic cohesin complex STAG protein Rec11): rec11delta (deletion, gel electrophoresis) PMID:16043696; rec11delta (deletion, Chromatin immunoprecipitation experiment) PMID:23395004; rec11-5A (amino_acid_mutation, Not assayed or wild type, gel electrophoresis) PMID:25579976
- mug20 (protein mug20): mug20-250 (amino_acid_mutation, Not assayed or wild type, gel electrophoresis) PMID:28469148
- rec10 (meiotic recombination protein Rec10): rec10deltaA(NLS) (partial_amino_acid_deletion, Not assayed or wild type, Other) PMID:33526714; rec10-109 (amino_acid_mutation, Not assayed or wild type, Chromatin immunoprecipitation experiment) PMID:23395004; rec10deltaA,deltaB(NLS) (partial_amino_acid_deletion, Not assayed or wild type, Other) PMID:33526714
- rec8 (meiotic cohesin complex kleisin subunit Rec8): rec8delta (deletion, gel electrophoresis) PMID:16043696; rec8delta (deletion, Chromatin immunoprecipitation experiment) PMID:23395004

Phenotype: decreased meiotic DNA double-strand break formation
A cellular process phenotype in which generation of double-strand breaks at defined hotspots throughout the genome during meiosis I is decreased.
Identifier: FYPO:0003615
Synonyms: reduced meiotic DNA double-strand break formation
Parent terms: is a abnormal meiotic recombination
